# selenocysteine insertion sequence binding

Organism: Pseudomonas aeruginosa PAO1
Source: Gene Ontology annotations
Aspect: molecular function
Evidence codes: IBA biological aspect of ancestor

Binding to a selenocysteine insertion sequence (SECIS), a regulatory sequence within mRNA which directs incorporation of a selenocysteine at a stop codon (UGA) during translation.

Genes annotated directly (1):
- selB (selenocysteine-specific elongation factor): enables, IBA

Identifier: GO:0035368
Synonyms: SECIS binding
Parent terms: is a mRNA binding
